# ENCEPHALITIS, ACUTE, INFECTION (VIRAL)-INDUCED, 11

Organism: Homo sapiens
Source: Rat Genome Database disease ontology annotations
Evidence codes: IAGP association of genotype and phenotype

An autosomal recessive disorder characterized by increased susceptibility to viral encephalitis with neurotropic viruses, such as herpes simplex virus-1 (HSV-1), influenza B virus (IBV), or norovirus (NV), beginning in the first decade of life. Conferred by homozygous or compound heterozygous mutation in the DBR1 gene on chromosome 3q22. (OMIM)

Genes annotated directly (1):
- DBR1 (debranching RNA lariats 1): IAGP from ClinVar; IAGP from OMIM; IAGP from ClinVar PMID:25741868; 1 more

Identifier: DOID:9003272
Synonyms: IIAE11
Parent terms: is a encephalitis
